# TG(18:3(6Z,9Z,12Z)/20:0/20:4(5Z,8Z,11Z,14Z))

Organism: Homo sapiens
Source: Harmonizome dataset HMDB Metabolites of Enzymes
Set type: metabolite
Association: protein-metabolite associations by manual literature curation
Measurement: association by literature curation

Genes (34):
APOA1, APOA4, APOA5, APOB, APOC3, APOE, CD36, CEL, CES1, CETP, CPT1A, CPT1B, CPT2, DGAT1, DGAT2, LIPA, LIPC, LIPE, LIPF, LIPG, LPL, MGLL, MOGAT1, MOGAT2, MOGAT3,
MTTP, P4HB, PLB1, PNLIP, PNLIPRP1, PNLIPRP2, PNPLA3, PNPLA4, SLC27A1

Link: http://www.hmdb.ca/metabolites/HMDB52904
